# ZNF589 (zinc finger protein 589)

Organism: Homo sapiens
Source: ChEA3 tissue library, upper GI
Content: genes co-expressed with the factor in samples of this tissue

Co-expressed genes (300):
CARNMT1, SIM2, RP11-261C10.7, HLA-L, RP11-377D9.1, DNAJC16, RP11-793H13.10, RP11-428G5.7, TOP3BP1, GAGE1, WBP11P1, GTF3C2, ATP6AP1L, KRTAP5-11, ANKRD20A1, HDAC6, DCP1B, IL17B, PABPC1P11, RP11-341N2.5, ZNF605, STK38, ABCG5, GABRA1, CNTNAP3B,
CLMN, HSBP1L1, RP11-471L13.3, TRIM66, UGT3A1, RP11-295P9.2, CXorf58, SLC35G3, YES1P1, SPAG4, RP11-318K12.1, LARP1BP1, CTD-2554C21.2, ARL6IP1P2, RPL13AP6, RP5-1092L12.2, C12orf56, RP11-715L17.1, RP11-324F21.1, RP11-442P12.2, ALOX5, RP11-374M1.9, RP11-149F8.3, PTMAP8, ZNF559-ZNF177,
EIF4EP5, RP5-1174J21.2, RPL34P17, PRR13P2, AC073264.10, RP11-269G24.8, EDN2, CTC-325H20.7, UBA52P5, RP11-667M19.1, IBSP, HSPD1P11, RPSAP6, RBP4, RP11-434D12.1, STRBP, TCAP, HMGN1P3, NPM1P5, ZNF785, RASA4CP, CCDC90B, SERINC5, EPS15P1, AC004813.1,
UQCRBP2, RP11-757C15.4, TPM4P1, CTD-2262B20.1, RP11-729L2.2, FAN1, RPL7P53, RIBC1, AC016909.2, AC005722.4, RP11-507E23.1, VN2R3P, RP11-268I9.1, BTF3P8, GOT1L1, MATN1, RP11-365D9.1, ANKRD13A, CYP2T3P, RPL12P39, SLC9B1, RP11-548K12.1, HMGN1P38, RPL21P106, SINHCAF,
OVOL2, MAPK6P2, RP5-1065J22.2, RPL21P104, KRT8P51, RP11-477G18.1, NOL8, KLF2P4, PCMTD1P2, UBA52P6, RRP7BP, ARHGAP8, AC005094.2, RP11-44F21.4, ELF5, NRIP3, CCDC158, SCGB1A1, ZNF717, PMFBP1, RPS19P3, TLR5, SMIM31, AC105402.3, ZNF333,
TMED4, SEL1L2, RPS10P28, RPL37AP8, SKAP2, GPHRB, FRG1JP, ERLIN1, LCN12, RP3-405J10.5, FCF1P6, RPS4XP15, ANO9, TREM2, WFDC2, ENPP7P10, RP11-550C4.4, CHRNA6, LYN, EDARADD, POLR1H, SEPTIN14, RPL7AP26, ELOVL6, ATP5PDP4,
HAS3, RPS15AP3, AATF, DIO3, MVB12A, SLC4A5, MAS1, STPG1, MSX2, ATAD2B, ZNF141, CTD-3105H18.14, SPATS1, RPSAP61, BRCA1, RP11-392P7.1, RP4-814D15.2, RP11-445P17.5, SCN5A, MAPDA, GALNT7, PSG5, COLGALT2, MED6, PLA2G4B,
ACAP2, RPL12P15, JRK, COX6B2, CORO2A, RPUSD2, TSNAX-DISC1, SLC27A5, GPR141, AC004556.1, METTL6, RP11-467H10.1, KLHDC4, RBM4B, RP11-452J6.2, ITSN1, TUBB8, TRIM69, TFF3, AC079248.1, NKAPD1, PBX4, ERV3-1, RBM45, PLAAT3,
RPL5P5, CTAGE8, METTL15, OGFOD3, ALCAM, TOGARAM2, RP4-583P15.14, COPS7B, ZNF486, AC010886.2, RPP21, ENO4, H2BC7, SLC16A6, RP11-543B16.1, ZFAND1, SPEF1, FSTL4, RP11-613F7.1, PLSCR2, RAB11FIP1, ZNF114, DMRTA2, PA2G4P2, SINHCAFP2,
NSUN3, MSANTD2, SEC63, CASP14, SUPT20H, TMC7, IQCC, KCNK12, ANKRD7, FAM184B, FBXL13, AC004985.12, RPL21P75, OR7E38P, RPSA2, TMEM130, PTGDS, RTCA, METTL26, TMEM143, RNASET2, NUDT4, HIF1AN, MIOX, SATB2,
FXYD6-FXYD2, FMOD, FBXO6, REDIC1, TGDS, TTC14, HYPK, CDH18, TMEM161BP1, FAM227A, CHN2, BRD7P2, SS18L1, BTN2A2, ATG10, ANGPT2, PATE4, SIDT1, SH3RF2, CTD-2410N18.5, RSPH3, CTNS, RPL35P1, TMEM223, HSPA1A,
F13B, C10orf71, DIPK1C, RP3-393E18.1, VWDE, DUSP19, FOXL2, PLA2G2C, KLRK1, MAN1B1, RP11-20I20.1, FMC1, H2AC8, EFNB3, NADK2, AC073135.8, CICP6, AHI1, IFT46, FTH1P3, PAOX, RP11-216M21.1, ZNF148, AC002366.3, USP33
